Organism: Candida tropicalis MYA-3404
Source: Gene Ontology annotations
Aspect: molecular function
Evidence codes: IEA electronic annotation

Genes annotated directly: enables, IEA (45):
ALK2, ALK6, ALK8, CAT1, CTRG_00099, CTRG_01060, CTRG_01406, CTRG_01493, CTRG_01557, CTRG_02072, CTRG_02427, CTRG_02435, CTRG_02658, CTRG_02659, CTRG_02725, CTRG_03114, CTRG_03115, CTRG_03635, CTRG_03760, CTRG_03930, CTRG_04349, CTRG_04610, CTRG_04767, CTRG_04772, CTRG_04948,
CTRG_05778, CTRG_05855, CTRG_05862, CYB2, CYB5, CYC1, CYT1, DAP1, DIT2, ERG11, ERG5, OLE1, OLE2, OSM2, PGA7, RBT5, SCS7, SDH4, SLD1, YHB5

GO term: heme binding
Binding to a heme, a compound composed of iron complexed in a porphyrin (tetrapyrrole) ring.
Identifier: GO:0020037
Synonyms: haem binding
Parent terms: is a tetrapyrrole binding
